Organism: Homo sapiens
Source: GenCC gene-disease validity submissions

Genes (1):
- PGAP1 (post-GPI attachment to proteins inositol deacylase 1): supportive (autosomal recessive, Orphanet) PMID:24482476

Disease: autosomal recessive spastic paraplegia type 67
Identifier: MONDO:0018419
